protein localization to lysosome (GO:0061462)
Danio rerio, FishEnrichr library GO Biological Process 2018

Set type: genes annotated to a Gene Ontology biological process

Genes (17):
cacng2b, cacng7a, cacng5b, cacng8b, si:ch211-125a15, lamtor4, cacng4a, cacng3a, sh3bp4a, cacng7b, cacng8a, cacng4b, cacng2a, cacng5a, cacng3b, ap3d1, m6pr
